Organism: Homo sapiens
Source: Enrichr library Elsevier Pathway Collection
Set type: genes taking part in a curated pathway
Resource: http://www.transgene.ru/disease-pathways/

Genes (43):
- AKT1 (AKT serine/threonine kinase 1)
- APAF1 (apoptotic peptidase activating factor 1)
- BAD (BCL2 associated agonist of cell death)
- BAX (BCL2 associated X, apoptosis regulator)
- BCL2 (BCL2 apoptosis regulator)
- BCL2L1 (BCL2 like 1)
- CASP3 (caspase 3)
- CASP9 (caspase 9)
- CREB1 (cAMP responsive element binding protein 1)
- CTNNB1 (catenin beta 1)
- CYCS (cytochrome c, somatic)
- FOS (Fos proto-oncogene, AP-1 transcription factor subunit)
- FOXO1 (forkhead box O1)
- FOXO3 (forkhead box O3)
- GRB2 (growth factor receptor bound protein 2)
- GSK3B (glycogen synthase kinase 3 beta)
- IGF1 (insulin like growth factor 1)
- IGF1R (insulin like growth factor 1 receptor)
- IGF2 (insulin like growth factor 2)
- INS (insulin)
- IRS1 (insulin receptor substrate 1)
- JAK1 (Janus kinase 1)
- JAK2 (Janus kinase 2)
- JUN (Jun proto-oncogene, AP-1 transcription factor subunit)
- LEF1 (lymphoid enhancer binding factor 1)
- MAP2K1 (mitogen-activated protein kinase kinase 1)
- MAP2K2 (mitogen-activated protein kinase kinase 2)
- MAPK1 (mitogen-activated protein kinase 1)
- MAPK3 (mitogen-activated protein kinase 3)
- MDM2 (MDM2 proto-oncogene)
- MTOR (mechanistic target of rapamycin kinase)
- MYC (MYC proto-oncogene, bHLH transcription factor)
- PDPK1 (3-phosphoinositide dependent protein kinase 1)
- PIK3CA (phosphatidylinositol-4,5-bisphosphate 3-kinase catalytic subunit alpha)
- PRKCA (protein kinase C alpha)
- RAF1 (Raf-1 proto-oncogene, serine/threonine kinase)
- SHC1 (SHC adaptor protein 1)
- SOS1 (SOS Ras/Rac guanine nucleotide exchange factor 1)
- SRC (SRC proto-oncogene, non-receptor tyrosine kinase)
- STAT3 (signal transducer and activator of transcription 3)
- STAT5A (signal transducer and activator of transcription 5A)
- TCF7 (transcription factor 7)
- TP53 (tumor protein p53)

Set: IGF1R/AKT Signaling in Breast Cancer
